GO term: exonuclease activity
Species: Danio rerio
Database: Gene Ontology annotations
Description: Catalysis of the hydrolysis of ester linkages within nucleic acids by removing nucleotide residues from the 3' or 5' end.
Identifier: GO:0004527
Parent terms: is a nuclease activity; is a hydrolase activity, acting on ester bonds
Child terms with annotated genes: phosphodiesterase I activity (1); DNA exonuclease activity (16); RNA exonuclease activity (19); 3'-5' exonuclease activity (34); 5'-3' exonuclease activity (11)
Aspect: molecular function
Evidence codes: IBA biological aspect of ancestor; IEA electronic annotation

Genes annotated directly (3):
- rexo1 (REX1, RNA exonuclease 1 homolog): enables, IEA; IBA
- rexo4 (RNA exonuclease 4): enables, IEA; IBA
- zgc:152968 (zgc:152968): enables, IEA; IBA

Genes annotated directly: enables, IEA (4):
isg20, rexo5, xrn1, xrn2

Further genes annotated to more specific terms (40):
- zgc:110269 (zgc:110269)
- plex9.2 (PML-like exon 9.2)
- rad9b (RAD9 checkpoint clamp component B)
- usb1 (U6 snRNA biogenesis 1)
- cnot6l (CCR4-NOT transcription complex subunit 6 like)
- dis3l2 (DIS3 like 3'-5' exoribonuclease 2)
- aplf (aprataxin and PNKP like factor)
- pde12 (phosphodiesterase 12)
- wrn (WRN RecQ like helicase)
- dclre1c (DNA cross-link repair 1C, PSO2 homolog (S. cerevisiae))
- dis3l (DIS3 like exosome 3'-5' exoribonuclease)
- toe1 (target of EGR1, exonuclease)
- pole (polymerase (DNA directed), epsilon)
- meiob (meiosis specific with OB-fold)
- apex1 (apurinic/apyrimidinic endodeoxyribonuclease 1)
- slc52a2 (solute carrier family 52 member 2)
- fan1 (FANCD2 and FANCI associated nuclease 1)
- rexo2 (RNA exonuclease 2)
- tatdn1 (TatD DNase domain containing 1)
- trir (telomerase RNA component interacting RNase)
- rad9a (RAD9 checkpoint clamp component A)
- noctb (nocturnin b)
- fen1 (flap structure-specific endonuclease 1)
- dclre1a (DNA cross-link repair 1A (PSO2 homolog, S. cerevisiae))
- nme7 (NME/NM23 family member 7)
- polg (polymerase (DNA directed), gamma)
- cnot6a (CCR4-NOT transcription complex, subunit 6a)
- dis3 (DIS3 exosome endoribonuclease and 3'-5' exoribonuclease)
- nocta (nocturnin a)
- cnot7 (CCR4-NOT transcription complex, subunit 7)
- exo5 (exonuclease 5)
- exd3 (exonuclease 3'-5' domain containing 3)
- nme5 (NME/NM23 family member 5)
- tatdn3 (TatD DNase domain containing 3)
- mre11a (MRE11 homolog A, double strand break repair nuclease)
- parn (poly(A)-specific ribonuclease (deadenylation nuclease))
- exo1 (exonuclease 1)
- dclre1b (DNA cross-link repair 1B)
- pan2 (poly(A) specific ribonuclease subunit PAN2)
- exosc10 (exosome component 10)
